# Marek Disease

Organism: Homo sapiens
Source: miEAA, HMDD precursor

microRNAs (5):
hsa-mir-150 hsa-mir-223 hsa-mir-221 hsa-mir-222 hsa-mir-155
